Module: Naive B cell surface signature (S8)
Species: Homo sapiens
Database: Blood transcription modules (Li and others, 2014)

Genes (54):
- GHSR (growth hormone secretagogue receptor)
- ITGB6 (integrin subunit beta 6)
- CD72 (CD72 molecule)
- PCDHB14 (protocadherin beta 14)
- HLA-DOA (major histocompatibility complex, class II, DO alpha)
- KCNJ16 (potassium inwardly rectifying channel subfamily J member 16)
- KCNE4 (potassium voltage-gated channel subfamily E regulatory subunit 4)
- OR1G1 (olfactory receptor family 1 subfamily G member 1)
- EDNRB (endothelin receptor type B)
- CXCR4 (C-X-C motif chemokine receptor 4)
- SLC38A11 (solute carrier family 38 member 11)
- HLA-DMA (major histocompatibility complex, class II, DM alpha)
- CNR1 (cannabinoid receptor 1)
- GABRE (gamma-aminobutyric acid type A receptor subunit epsilon)
- P2RY14 (purinergic receptor P2Y14)
- TSPAN13 (tetraspanin 13)
- CHRNB4 (cholinergic receptor nicotinic beta 4 subunit)
- PCDH20 (protocadherin 20)
- ADGRF5 (adhesion G protein-coupled receptor F5)
- IMPG2 (interphotoreceptor matrix proteoglycan 2)
- MUC15 (mucin 15, cell surface associated)
- CDH5 (cadherin 5)
- SLC26A3 (solute carrier family 26 member 3)
- LGR4 (leucine rich repeat containing G protein-coupled receptor 4)
- TRHR (thyrotropin releasing hormone receptor)
- TAS2R7 (taste 2 receptor member 7)
- KCNMB3 (potassium calcium-activated channel subfamily M regulatory beta subunit 3)
- CLCA4 (chloride channel accessory 4)
- JAM2 (junctional adhesion molecule 2)
- TLCD4 (TLC domain containing 4)
- HHLA2 (HHLA2 member of B7 family)
- SELE (selectin E)
- GABBR1 (gamma-aminobutyric acid type B receptor subunit 1)
- PCDHB16 (protocadherin beta 16)
- PCDHB4 (protocadherin beta 4)
- BTLA (B and T lymphocyte associated)
- CCR6 (C-C motif chemokine receptor 6)
- GPR6 (G protein-coupled receptor 6)
- SLC24A1 (solute carrier family 24 member 1)
- FCRL3 (Fc receptor like 3)
- CNTNAP3 (contactin associated protein family member 3)
- CD37 (CD37 molecule)
- IL13RA2 (interleukin 13 receptor subunit alpha 2)
- HRH4 (histamine receptor H4)
- GRM5 (glutamate metabotropic receptor 5)
- NRXN3 (neurexin 3)
- CALHM6 (calcium homeostasis modulator family member 6)
- HTR1E (5-hydroxytryptamine receptor 1E)
- PLPP5 (phospholipid phosphatase 5)
- SMIM14 (small integral membrane protein 14)
- HVCN1 (hydrogen voltage gated channel 1)
- CD200 (CD200 molecule)
- BTC (betacellulin)
- UGT2A3 (UDP glucuronosyltransferase family 2 member A3)
